GO term: DNA-directed RNA polymerase complex
Species: Escherichia coli K-12
Database: Gene Ontology annotations
Description: A protein complex that possesses DNA-directed RNA polymerase activity.
Identifier: GO:0000428
Parent terms: is a RNA polymerase complex
Child terms with annotated genes: cytosolic DNA-directed RNA polymerase complex (7)
Aspect: cellular component
Evidence codes: IBA biological aspect of ancestor

Genes annotated directly (1):
- rpoC (RNA polymerase subunit beta'): part of, IBA

Further genes annotated to more specific terms (6):
- fliA (RNA polymerase sigma factor FliA)
- rpoA (RNA polymerase subunit alpha)
- rpoB (RNA polymerase subunit beta)
- rpoD (RNA polymerase sigma factor RpoD)
- rpoE (RNA polymerase sigma factor RpoE)
- rpoZ (RNA polymerase subunit omega)
